Organism: Homo sapiens
Source: miEAA, miRWalk GO mature

microRNAs (10):
- hsa-let-7b-5p
- hsa-miR-1-3p
- hsa-miR-192-5p
- hsa-miR-210-3p
- hsa-miR-296-3p
- hsa-miR-30a-5p
- hsa-miR-324-3p
- hsa-miR-34a-5p
- hsa-miR-373-3p
- hsa-miR-375-3p

microRNA set: GO0000014 single stranded dna specific endodeoxyribonuclease activity
